Organism: Danio rerio
Source: Gene Ontology annotations
Aspect: molecular function
Evidence codes: IEA electronic annotation

Genes annotated directly (3):
- calcr: enables, IEA
- calcrl2: enables, IEA
- calcrlb: enables, IEA

GO term: calcitonin receptor activity
Combining with calcitonin and transmitting the signal across the membrane by activating an associated G-protein; promotes the exchange of GDP for GTP on the alpha subunit of a heterotrimeric G-protein complex.
Identifier: GO:0004948
Parent terms: is a calcitonin family receptor activity
